Organism: Rattus norvegicus
Source: SMPDB, Enrichment Map gene sets
Note: members projected from human orthologs

Genes (18):
Fgg, F13b, F8, F12, F7, Fgb, F3, F10, Plg, Col1a1, Ggcx, Fga, F13a1, F9, Klkb1, Plat, Vkorc1, F2

Pathway: Tenecteplase Action Pathway
Identifier: SMP0000283
